Organism: Homo sapiens
Source: DisGeNET, all sources
Class: Disease or Syndrome

Score 0.3 or more (3):
EPG5, RHOA, GLI3

Score 0.1 to 0.3 (32):
TYR MITF POMC RAB27A CLCN7 MTOR HRAS MYO5A UBE3A APOE ATP7A CBS LYST CTNS HLA-DRB1 KRAS KRT5 KRT14 NRAS PAH PCSK1 POLH SMO SLC35A2 UROS
XPC BLOC1S6 SLC17A5 LAMTOR2 DCPS BTNL2 WDR73

Score below 0.1, mostly text-mined (91):
SOX10, KIT, OCA2, AP3B1, DCT, HPS1, HSPA1A, HSPA1B, RANBP2, PMEL, TYRP1, VAMAS6, FGL1, MLANA, HTR1A, GPR143, RPE, TRP-AGG2-6, CD274, SLC45A2, MLPH, HPS3, RTL1, ABCA4, ALB,
APOD, ARAF, CAT, CSF2, FCER1G, FOXO3, FTL, GABRB3, GCH1, HLA-DQA1, HSPA4, IFNG, IGF1, IL2RA, IL17A, ISG20, LAMC2, LTBR, MATN1, MC1R, KITLG, CITED1, NFKB1, OXA1L, PLXNA2,
SEPTIN4, PRF1, PRSS1, RAB27B, RNASE2, RPE65, S100B, CXCL11, SNAI2, FSCN1, TAC1, TCOF1, TNF, TP53, TRP-AGG2-5, TRPC1, TSC2, UROD, UVRAG, TP63, TNFSF14, ZEB2, FIG4, HDAC5, CKAP4,
HPS5, DKK1, SASH1, POFUT1, CABIN1, BACE1, RAB38, BACE2, IL22, LINC00328, VAC14, NIF3L1, HT, PIKFYVE, UNC13D, SLC24A5

Disease: Hypopigmentation disorder
UMLS: C0162835
